Organism: Homo sapiens
Source: Gene Ontology annotations
Aspect: biological process
Evidence codes: IBA biological aspect of ancestor; IDA direct assay; IEA electronic annotation; IMP mutant phenotype; ISS sequence or structural similarity; NAS non-traceable author statement; TAS traceable author statement

Genes annotated directly (15):
- HOMER1 (homer scaffold protein 1): involved in, ISS; IBA
- DKK1 (dickkopf Wnt signaling pathway inhibitor 1): involved in, IEA
- LRRK2 (leucine rich repeat kinase 2): involved in, ISS (occurs in striatum neuron); IEA
- RNF167 (ring finger protein 167): involved in, IDA PMID:23129617
- MEF2C (myocyte enhancer factor 2C): involved in, ISS
- TNF (tumor necrosis factor): involved in, TAS PMID:22277195
- GRIK1 (glutamate ionotropic receptor kainate type subunit 1): involved in, TAS PMID:9335499
- TPRG1L (tumor protein p63 regulated 1 like): involved in, ISS
- MIR142 (microRNA 142): involved in, IMP PMID:28100738; ISS (occurs in cerebellum; part of positive regulation of neuroinflammatory response) PMID:28100738
- ATP1A2 (ATPase Na+/K+ transporting subunit alpha 2): involved in, NAS PMID:23954377
- CDK5 (cyclin dependent kinase 5): involved in, ISS (occurs in pyramidal layer of CA1; occurs in hippocampal neuron); IEA
- SYT1 (synaptotagmin 1): involved in, ISS (occurs in hippocampal neuron); IEA
- PNOC (prepronociceptin): involved in, IEA
- UNC13A (unc-13 homolog A): involved in, TAS PMID:15217342
- UCN (urocortin): involved in, IEA

Genes annotated directly: involved in, IBA (11):
GRM1, GRM2, GRM3, GRM4, GRM5, GRM6, GRM7, GRM8, HOMER2, HOMER3, OPHN1

Genes annotated directly: involved in, ISS; IEA (4):
CLN3 FXR1 MAPK8IP2 PLPPR4

Further genes annotated to more specific terms (40):
- ADORA1 (adenosine A1 receptor)
- RAB3GAP1 (RAB3 GTPase activating protein catalytic subunit 1)
- GRIK2 (glutamate ionotropic receptor kainate type subunit 2)
- IQSEC2 (IQ motif and Sec7 domain ArfGEF 2)
- HTR2A (5-hydroxytryptamine receptor 2A)
- NLGN3 (neuroligin 3)
- GRIN2C (glutamate ionotropic receptor NMDA type subunit 2C)
- CACNG5 (calcium voltage-gated channel auxiliary subunit gamma 5)
- ATAD1 (ATPase family AAA domain containing 1)
- RELN (reelin)
- DRD3 (dopamine receptor D3)
- GRIN2B (glutamate ionotropic receptor NMDA type subunit 2B)
- SHANK3 (SH3 and multiple ankyrin repeat domains 3)
- SLC38A2 (solute carrier family 38 member 2)
- PRKN (parkin RBR E3 ubiquitin protein ligase)
- CACNG3 (calcium voltage-gated channel auxiliary subunit gamma 3)
- CACNG4 (calcium voltage-gated channel auxiliary subunit gamma 4)
- DRD1 (dopamine receptor D1)
- ADORA2A (adenosine A2a receptor)
- NLGN1 (neuroligin 1)
- NTRK1 (neurotrophic receptor tyrosine kinase 1)
- KMO (kynurenine 3-monooxygenase)
- PTK2B (protein tyrosine kinase 2 beta)
- TSHZ3 (teashirt zinc finger homeobox 3)
- DTNBP1 (dystrobrevin binding protein 1)
- GRIK3 (glutamate ionotropic receptor kainate type subunit 3)
- GRIN1 (glutamate ionotropic receptor NMDA type subunit 1)
- NLGN2 (neuroligin 2)
- NPS (neuropeptide S)
- STXBP1 (syntaxin binding protein 1)
- CCL2 (C-C motif chemokine ligand 2)
- CACNG7 (calcium voltage-gated channel auxiliary subunit gamma 7)
- MDGA2 (MAM domain containing glycosylphosphatidylinositol anchor 2)
- CCR2 (C-C motif chemokine receptor 2)
- DRD2 (dopamine receptor D2)
- CACNG2 (calcium voltage-gated channel auxiliary subunit gamma 2)
- NRXN1 (neurexin 1)
- GRIN2D (glutamate ionotropic receptor NMDA type subunit 2D)
- CACNG8 (calcium voltage-gated channel auxiliary subunit gamma 8)
- GRIN2A (glutamate ionotropic receptor NMDA type subunit 2A)

GO term: regulation of synaptic transmission, glutamatergic
Any process that modulates the frequency, rate or extent of glutamatergic synaptic transmission, the process of communication from a neuron to another neuron across a synapse using the neurotransmitter glutamate.
Identifier: GO:0051966
Parent terms: is a modulation of chemical synaptic transmission
Regulates: regulates synaptic transmission, glutamatergic
Child terms with annotated genes: negative regulation of synaptic transmission, glutamatergic (9); positive regulation of synaptic transmission, glutamatergic (30); regulation of glutamate secretion, neurotransmission (5)
